Organism: Homo sapiens
Source: Harmonizome dataset GeneSigDB Published Gene Signatures
Set type: PubMedID
Association: gene-PubMedID associations by PubMedID of publication reporting gene signature
Measurement: association by data aggregation

Genes (8):
- CCN2 (cellular communication network factor 2)
- GLI1 (GLI family zinc finger 1)
- H19 (H19 imprinted maternally expressed transcript)
- LIF (LIF interleukin 6 family cytokine)
- MMP9 (matrix metallopeptidase 9)
- NOS3 (nitric oxide synthase 3)
- RASSF3 (Ras association domain family member 3)
- SHH (sonic hedgehog signaling molecule)

Gene list: 15173083-Table3
Study: PMID:15173083
Link: http://genesigdb.org/genesigdb/signaturedetail.jsp?signatureId=15173083-Table3
